PMC6547541-13059 2019 1713 MOESM2 ESM.xlsx-Betw UP-Unnamed 41
Homo sapiens, Enrichr library Rummagene signatures

Study: PMC6547541
Set type: gene sets mined from supplementary tables of open-access papers
Resource: https://rummagene.com/

Labelled up (16):
SERPINE2, TCF7, PFN1, ZNF385A, NR0B1, VWC2L, RPS21, PSME1, TBL1X, RPS6KA5, YBX1, LARP1, RORB, VEGFB, SSBP3, TBL1Y
